# GPC3

Organism: Homo sapiens
Source: Harmonizome dataset Pathway Commons Protein-Protein Interactions
Set type: interacting protein
Association: protein-protein associations from low-throughput or high-throughput protein-protein interaction data
Measurement: association by data aggregation

glypican 3. Cell surface heparan sulfate proteoglycans are composed of a membrane-associated protein core substituted with a variable number of heparan sulfate chains. Members of the glypican-related integral membrane proteoglycan family (GRIPS) contain a core protein anchored to the cytoplasmic membrane via a glycosyl phosphatidylinositol linkage. These proteins may play a role in the control of cell division and growth regulation. The protein encoded by this gene can bind to and inhibit the dipeptidyl peptidase activity of CD26, and it can induce apoptosis in certain cell types. Deletion mutations in this gene are associated with Simpson-Golabi-Behmel syndrome, also known as Simpson dysmorphia syndrome. Alternative splicing results in multiple transcript variants. [provided by RefSeq, Sep 2009] (NCBI Entrez Gene Database, 2719)

Genes (40):
APPL1, B3GALT6, B3GAT1, B3GAT2, B3GAT3, B4GALT7, EXT1, EXT2, FGF2, FURIN, GLCE, GXYLT1, HPSE, HPSE2, HS2ST1, HS3ST1, HS3ST2, HS3ST3A1, HS3ST3B1, HS3ST4, HS3ST5, HS3ST6, HS6ST1, HS6ST2, HS6ST3,
IGF2, LRP1, LRP10, LRP12, LRP2, LRP8, MAPK8, MAPK9, NDST1, NDST2, NDST3, NDST4, UBC, WNT3A, WNT7B

Link: http://www.ncbi.nlm.nih.gov/gene/2719
